microRNA set: CCDC50
Species: Homo sapiens
Database: miEAA, miRTarBase mature

microRNAs (23):
- hsa-miR-328-5p
- hsa-miR-6758-5p
- hsa-miR-6760-5p
- hsa-miR-7111-5p
- hsa-miR-6878-5p
- hsa-miR-4723-5p
- hsa-miR-6873-5p
- hsa-miR-6870-5p
- hsa-miR-6130
- hsa-miR-6856-5p
- hsa-miR-3175
- hsa-miR-6129
- hsa-miR-4510
- hsa-miR-6127
- hsa-miR-6795-5p
- hsa-miR-5698
- hsa-miR-7109-5p
- hsa-miR-6887-5p
- hsa-miR-942-3p
- hsa-miR-4524a-3p
- hsa-miR-4802-3p
- hsa-miR-6133
- hsa-miR-6885-5p
